Organism: Homo sapiens
Source: DisGeNET, all sources
Class: Congenital Abnormality

Score 0.1 to 0.3 (45):
- BBS2 (Bardet-Biedl syndrome 2)
- BMP4 (bone morphogenetic protein 4)
- DHCR7 (7-dehydrocholesterol reductase)
- EVC (EvC ciliary complex subunit 1)
- GLI3 (GLI family zinc finger 3)
- HOXD13 (homeobox D13)
- LBR (lamin B receptor)
- SC5D (sterol-C5-desaturase)
- MKKS (MKKS centrosomal shuttling protein)
- PLAA (phospholipase A2 activating protein)
- IFT140 (intraflagellar transport 140)
- CD96 (CD96 molecule)
- RPGRIP1L (RPGRIP1 like)
- IFT172 (intraflagellar transport 172)
- B9D1 (B9 domain containing 1)
- WDPCP (WD repeat containing planar cell polarity effector)
- TMEM216 (transmembrane protein 216)
- DYNC2LI1 (dynein cytoplasmic 2 light intermediate chain 1)
- MKS1 (MKS transition zone complex subunit 1)
- DYNC2I1 (dynein 2 intermediate chain 1)
- CEP55 (centrosomal protein 55)
- SETD5 (SET domain containing 5)
- RPGRIP1 (RPGR interacting protein 1)
- CC2D2A (coiled-coil and C2 domain containing 2A)
- IFT80 (intraflagellar transport 80)
- WDR19 (WD repeat domain 19)
- SMOC1 (SPARC related modular calcium binding 1)
- LMBR1 (limb development membrane protein 1)
- TMEM231 (transmembrane protein 231)
- DYNC2H1 (dynein cytoplasmic 2 heavy chain 1)
- BBS10 (Bardet-Biedl syndrome 10)
- TTC21B (tetratricopeptide repeat domain 21B)
- CSPP1 (centrosome and spindle pole associated protein 1)
- TCTN2 (tectonic family member 2)
- CEP290 (centrosomal protein 290)
- B9D2 (B9 domain containing 2)
- DDX59 (DEAD-box helicase 59)
- TMEM107 (transmembrane protein 107)
- DYNC2I2 (dynein 2 intermediate chain 2)
- TMEM67 (transmembrane protein 67)
- TTC8 (tetratricopeptide repeat domain 8)
- EVC2 (EvC ciliary complex subunit 2)
- CEP120 (centrosomal protein 120)
- KIAA0825 (KIAA0825)
- KIF7 (kinesin family member 7)

Disease: Postaxial foot polydactyly
UMLS: C2112129
